MED29 (Homo sapiens): relations recorded in curated interaction databases

MED29 interacts with ABI2 (IntAct/BioGRID) [PMID 32296183]; ABI3 (IntAct/BioGRID) [PMID 32296183]; ACAD11 (BioGRID) [PMID 24981860]; ADAT3 (BioGRID) [PMID 33961781]; AIFM1 (IntAct) [PMID 15175163]; ATG16L1 (BioGRID) [PMID 30196744]; BAG2 (IntAct) [PMID 15175163]; BCAS2 (IntAct/BioGRID) [PMID 32296183]; BEND6 (BioGRID) [PMID 33961781]; BIRC5 (IntAct/BioGRID) [PMID 28514442, 33961781]; BRD2 (BioGRID) [PMID 30554943]; BRD4 (BioGRID) [PMID 30554943, 32416067]; CCNC (IntAct/BioGRID/HPRD) [PMID 15175163, 24981860, 26186194, 28514442, 33961781, 35271311]; CCNH (IntAct) [PMID 33707221]; CCT3 (IntAct) [PMID 15175163]; CDK11B (HPRD) [PMID 15175163]; CDK19 (IntAct/BioGRID) [PMID 15175163, 23602568, 24981860, 26186194, 28514442, 32707033 and 1 more]; CDK7 (IntAct) [PMID 33707221]; CDK8 (IntAct/BioGRID/HPRD) [PMID 15175163, 23602568, 24981860, 26186194, 26496610, 28514442 and 4 more]; CHCHD4 (IntAct/BioGRID) [PMID 26387864, 33961781]; CLEC12A (BioGRID) [PMID 33961781]; CMSS1 (IntAct) [PMID 15175163]; DCTN2 (BioGRID) [PMID 34079125]; DDX20 (IntAct) [PMID 15175163]; DDX31 (IntAct) [PMID 15175163].
MED29 interacts with DDX39A (BioGRID) [PMID 32393512]; DDX3X (IntAct) [PMID 15175163]; DDX52 (IntAct) [PMID 15175163]; DICER1 (IntAct) [PMID 15175163]; DIMT1 (IntAct) [PMID 15175163]; DIS3 (BioGRID) [PMID 33961781]; DNAJA1 (IntAct) [PMID 15175163]; DNAJC1 (BioGRID) [PMID 33961781]; DNALI1 (IntAct) [PMID 15175163]; DNM2 (IntAct) [PMID 15175163]; EEF1A1 (IntAct) [PMID 15175163]; EIF2B1 (IntAct/BioGRID) [PMID 32296183]; ENO1 (BioGRID) [PMID 22658674]; EPAS1 (BioGRID) [PMID 23275444]; ERCC2 (IntAct) [PMID 33707221]; ERCC3 (IntAct) [PMID 33707221]; EXOC4 (IntAct) [PMID 15175163]; FBXL19 (BioGRID) [PMID 33961781, 35271311]; FBXW7 (BioGRID) [PMID 23322298]; GCN1 (IntAct) [PMID 15175163]; GNB2 (BioGRID) [PMID 33961781]; GTF2A1 (IntAct) [PMID 33707221]; GTF2A2 (IntAct) [PMID 33707221]; GTF2B (IntAct) [PMID 33707221]; GTF2E1 (IntAct) [PMID 33707221].
MED29 interacts with GTF2E2 (IntAct) [PMID 33707221]; GTF2F1 (IntAct) [PMID 33707221]; GTF2F2 (IntAct/BioGRID) [PMID 17643375, 33707221]; GTF2H1 (IntAct) [PMID 33707221]; GTF2H2 (IntAct) [PMID 33707221]; GTF2H3 (IntAct) [PMID 33707221]; GTF2H4 (IntAct) [PMID 33707221]; GTF2H5 (IntAct) [PMID 33707221]; H4C1 (BioGRID) [PMID 30804502]; H4C11 (BioGRID) [PMID 30804502]; H4C12 (BioGRID) [PMID 30804502]; H4C13 (BioGRID) [PMID 30804502]; H4C14 (BioGRID) [PMID 30804502]; H4C15 (BioGRID) [PMID 30804502]; H4C16 (BioGRID) [PMID 30804502]; H4C2 (BioGRID) [PMID 30804502]; H4C3 (BioGRID) [PMID 30804502]; H4C4 (BioGRID) [PMID 30804502]; H4C5 (BioGRID) [PMID 30804502]; H4C6 (BioGRID) [PMID 30804502]; H4C8 (BioGRID) [PMID 30804502]; H4C9 (BioGRID) [PMID 30804502]; HAUS7 (IntAct) [PMID 15175163]; HNRNPM (IntAct) [PMID 15175163]; HSPA1L (IntAct) [PMID 15175163].
MED29 interacts with IFT20 (BioGRID) [PMID 33961781]; LUC7L3 (IntAct) [PMID 15175163]; MCC (BioGRID) [PMID 33961781]; MED1 (IntAct/BioGRID/HPRD) [PMID 14638676, 15175163, 15989967, 20133760, 22939629, 24882805 and 5 more]; MED10 (IntAct/BioGRID) [PMID 14576168, 14638676, 15175163, 24882805, 24981860, 26344197 and 3 more]; MED11 (IntAct/BioGRID/HPRD) [PMID 14576168, 14638676, 15175163, 22939629, 24882805, 24981860 and 4 more]; MED12 (IntAct/BioGRID/HPRD) [PMID 15175163, 15989967, 20133760, 22939629, 24981860, 26496610 and 2 more]; MED12L (BioGRID) [PMID 24981860, 33961781, 35271311]; MED13 (IntAct/BioGRID/HPRD) [PMID 15175163, 15989967, 22939629, 24981860, 29568061, 33961781 and 1 more]; MED13L (IntAct/BioGRID) [PMID 15175163, 24981860, 33961781, 35271311]; MED14 (IntAct/BioGRID/HPRD) [PMID 14576168, 15175163, 22939629, 24882805, 24981860, 26344197 and 3 more]; MED15 (IntAct/BioGRID/HPRD) [PMID 15175163, 24882805, 24981860, 26344197, 33707221, 33961781 and 1 more]; MED16 (IntAct/BioGRID/HPRD) [PMID 15175163, 22939629, 24882805, 24981860, 26344197, 33707221 and 2 more]; MED17 (IntAct/BioGRID/HPRD) [PMID 14576168, 14638676, 15175163, 15989967, 24882805, 24981860 and 4 more]; MED18 (IntAct/BioGRID/HPRD) [PMID 14576168, 14638676, 15175163, 20133760, 24882805, 24981860 and 5 more]; MED19 (IntAct/BioGRID/HPRD) [PMID 14576168, 14638676, 15175163, 21729782, 24882805, 24981860 and 6 more]; MED20 (BIND/IntAct/BioGRID/HPRD) [PMID 14576168, 15175163, 15989967, 24882805, 24981860, 25281560 and 4 more]; MED21 (IntAct/BioGRID/HPRD) [PMID 15175163, 15989967, 22939629, 24882805, 24981860, 28514442 and 3 more]; MED22 (IntAct/BioGRID/HPRD) [PMID 14638676, 15175163, 24882805, 24981860, 33707221, 33961781 and 1 more]; MED23 (IntAct/BioGRID/HPRD) [PMID 15175163, 24882805, 25281560, 33707221, 33961781, 35271311]; MED24 (IntAct/BioGRID/HPRD) [PMID 15175163, 22939629, 24882805, 24981860, 26344197, 33707221 and 2 more]; MED25 (IntAct/BioGRID/HPRD) [PMID 15175163, 24882805, 33707221, 33961781, 35271311]; MED26 (IntAct/BioGRID/HPRD) [PMID 15175163, 21729782, 24882805, 24981860, 33961781, 35271311]; MED27 (IntAct/BioGRID) [PMID 15175163, 24882805, 24981860, 26344197, 33707221, 33961781 and 1 more]; MED28 (IntAct/BioGRID/HPRD) [PMID 15175163, 20133760, 24882805, 24981860, 33707221, 33961781 and 1 more].
MED29 interacts with MED30 (IntAct/BioGRID/HPRD) [PMID 15175163, 24882805, 24981860, 33707221, 33961781, 35271311]; MED31 (IntAct/BioGRID/HPRD) [PMID 14576168, 15175163, 24882805, 24981860, 33707221, 33961781 and 1 more]; MED4 (IntAct/BioGRID/HPRD) [PMID 14638676, 15175163, 22939629, 24882805, 24981860, 25281560 and 4 more]; MED6 (IntAct/BioGRID/HPRD) [PMID 14576168, 15175163, 22939629, 24882805, 24981860, 26344197 and 3 more]; MED7 (IntAct/BioGRID/HPRD) [PMID 15175163, 24882805, 24981860, 26186194, 28514442, 33707221 and 2 more]; MED8 (IntAct/BioGRID/HPRD) [PMID 14576168, 14638676, 15175163, 22939629, 24882805, 24981860 and 4 more]; MED9 (IntAct/BioGRID/HPRD) [PMID 14638676, 15175163, 24882805, 24981860, 33707221, 33961781 and 1 more]; MNAT1 (IntAct) [PMID 33707221]; MOV10 (BioGRID) [PMID 22658674]; MYBBP1A (IntAct) [PMID 15175163]; NIPAL1 (BioGRID) [PMID 33961781]; NONO (IntAct) [PMID 15175163]; NOP58 (IntAct) [PMID 15175163]; NPM1 (IntAct) [PMID 15175163]; NRDE2 (IntAct/BioGRID) [PMID 32296183]; ODAD1 (BioGRID) [PMID 33961781]; OIP5 (IntAct/BioGRID) [PMID 26186194, 28514442, 33961781]; OR13G1 (BioGRID) [PMID 33961781]; PCM1 (IntAct/BioGRID) [PMID 26638075]; PEX14 (BioGRID) [PMID 34079125]; PIBF1 (BioGRID) [PMID 33961781]; POLR2A (IntAct/BioGRID) [PMID 15175163, 33707221, 35271311]; POLR2B (IntAct/BioGRID) [PMID 15175163, 33707221, 35271311]; POLR2C (IntAct/BioGRID) [PMID 15175163, 33707221, 35271311]; POLR2D (IntAct/BioGRID) [PMID 15175163, 33707221, 35271311].
MED29 interacts with POLR2E (IntAct/BioGRID) [PMID 15175163, 33707221, 35271311]; POLR2F (IntAct/BioGRID) [PMID 15175163, 33707221]; POLR2G (IntAct/BioGRID) [PMID 15175163, 26496610, 33707221]; POLR2H (IntAct/BioGRID) [PMID 15175163, 33707221]; POLR2I (IntAct/BioGRID) [PMID 15175163, 33707221]; POLR2J (IntAct/BioGRID) [PMID 15175163, 17643375, 33707221, 33961781]; POLR2K (IntAct/BioGRID) [PMID 33707221, 35271311]; POLR2L (IntAct/BioGRID) [PMID 15175163, 33707221]; PRKD3 (BioGRID) [PMID 35271311]; PRPF19 (IntAct) [PMID 15175163]; PTBP1 (IntAct) [PMID 15175163]; QKI (BioGRID) [PMID 20133760]; RABL6 (BioGRID) [PMID 22939629]; RBM39 (IntAct) [PMID 15175163]; RET (BioGRID) [PMID 26638075]; S100A2 (BioGRID) [PMID 33961781]; SMAD5 (BioGRID) [PMID 27703004]; SMAD9 (BioGRID) [PMID 27703004]; SNRPD1 (IntAct) [PMID 15175163]; SRSF3 (IntAct) [PMID 15175163]; SSC5D (IntAct/BioGRID) [PMID 32296183]; SSNA1 (BioGRID) [PMID 33961781]; STEAP3 (BioGRID) [PMID 33961781]; STN1 (BioGRID) [PMID 20133760]; TACC2 (HPRD) [PMID 15175163].
MED29 interacts with TADA2A (BioGRID) [PMID 20508642]; TADA2B (BioGRID) [PMID 35271311]; TARDBP (IntAct) [PMID 15175163]; TBP (IntAct) [PMID 33707221]; TCL1B (IntAct/BioGRID) [PMID 26186194, 28514442, 33961781]; THRA (IntAct/HPRD) [PMID 14576168]; TMLHE (IntAct) [PMID 15175163]; TMPO (IntAct) [PMID 15175163]; TRIAP1 (BioGRID) [PMID 33961781]; TRIM25 (BioGRID) [PMID 29117863]; TRMT112 (IntAct) [PMID 15175163]; TTN (IntAct) [PMID 15175163]; U2SURP (IntAct) [PMID 15175163]; UBB (IntAct) [PMID 15175163]; USP47 (HPRD) [PMID 14576168]; ZBTB9 (IntAct/BioGRID) [PMID 15175163, 33961781]; ZC3H13 (BioGRID) [PMID 20133760]; ZCCHC10 (BioGRID) [PMID 33961781].
MED29 is in a complex with CCNC (CORUM) [PMID 15175163]; CDK19 (CORUM) [PMID 15175163]; CDK8 (CORUM) [PMID 15175163]; MED1 (IntAct/CORUM) [PMID 14576168, 14638676, 14681455, 15175163, 35725906]; MED10 (IntAct/CORUM) [PMID 14576168, 14681455, 15175163, 35725906]; MED11 (IntAct/CORUM) [PMID 14576168, 14638676, 14681455, 15175163, 35725906]; MED12 (CORUM) [PMID 15175163]; MED13 (CORUM) [PMID 14576168, 15175163]; MED13L (CORUM) [PMID 14576168, 15175163]; MED14 (IntAct/CORUM) [PMID 14576168, 14681455, 15175163, 35725906]; MED15 (IntAct/CORUM) [PMID 14576168, 14681455, 15175163, 35725906]; MED16 (IntAct/CORUM) [PMID 14576168, 14681455, 15175163, 35725906]; MED17 (IntAct/CORUM) [PMID 14576168, 14638676, 14681455, 15175163, 35725906]; MED18 (IntAct/CORUM) [PMID 14576168, 14638676, 14681455, 15175163, 35725906]; MED19 (IntAct/CORUM) [PMID 14576168, 14638676, 14681455, 15175163, 35725906]; MED20 (IntAct/CORUM) [PMID 14576168, 14681455, 15175163, 35725906]; MED21 (IntAct/CORUM) [PMID 14576168, 14681455, 15175163, 35725906]; MED22 (IntAct/CORUM) [PMID 14576168, 14638676, 14681455, 15175163, 35725906]; MED23 (IntAct/CORUM) [PMID 14576168, 14681455, 15175163, 35725906]; MED24 (IntAct/CORUM) [PMID 14576168, 14681455, 15175163, 35725906]; MED25 (IntAct/CORUM) [PMID 14576168, 14638676, 14681455, 15175163, 35725906]; MED26 (IntAct/CORUM) [PMID 14576168, 14681455, 15175163, 35725906]; MED27 (IntAct/CORUM) [PMID 14576168, 14681455, 15175163, 35725906]; MED28 (IntAct/CORUM) [PMID 14681455, 15175163, 35725906]; MED30 (IntAct/CORUM) [PMID 14576168, 14681455, 15175163, 35725906].
MED29 is in a complex with MED31 (IntAct/CORUM) [PMID 14576168, 14681455, 15175163, 35725906]; MED4 (IntAct/CORUM) [PMID 14576168, 14638676, 14681455, 15175163, 35725906]; MED6 (IntAct/CORUM) [PMID 14576168, 14681455, 15175163, 35725906]; MED7 (IntAct/CORUM) [PMID 14576168, 14681455, 15175163, 35725906]; MED8 (IntAct/CORUM) [PMID 14576168, 14638676, 14681455, 15175163, 35725906]; MED9 (IntAct/CORUM) [PMID 14681455, 15175163, 35725906]; OPA1 (CORUM) [PMID 14576168].